Organism: Homo sapiens
Source: Enrichr library TargetScan microRNA 2017
Set type: predicted targets of a microRNA
Resource: http://www.targetscan.org/

Genes (826):
GAS1, GM2A, CLIC4, ANKS4B, TMEM87B, SEMA3F, MREG, DOT1L, BRPF3, ADCY9, DMD, TMEM132C, ANK2, INPP5A, CDC14A, CDYL, DNAJB12, CLEC11A, CACNG8, SMYD1, VIPR2, GPT2, MAGI3, CXCL5, TMEM201,
MKI67, ADAMTS4, PLXNA3, URB1, GLG1, SDHAF2, CLSTN1, LEMD2, MBD3, SLCO4A1, BCL2L13, PODNL1, ZNF264, STK35, TBC1D25, PDE8B, ARHGEF18, DCUN1D5, ADD1, GALNT10, MBOAT2, SULT1A3, ILDR2, SPRY3, GNG4,
NR2F6, SEC14L5, MET, ZDHHC16, AFDN, PCGF3, UBE2L3, NLRP1, SH3BP2, ZNF821, LGI4, KSR2, EDN2, TNS3, ZNF710, STEAP2, DNAI2, ADRA2B, SURF4, PDE7A, LUZP1, WDR45B, COX6B2, ZNF547, PDPR,
ZBTB45, CDS2, PIGT, CXCR2, DIDO1, PPP1R14C, HSPG2, INSIG1, MED22, ADM2, SLC39A3, PHF21A, SH3PXD2B, RTL6, VAPB, PNMA5, ZNF70, SNPH, ELOVL2, RAPGEF3, PLB1, CCNG2, ARHGAP35, GRAMD1A, PPP6R1,
TMEM203, TMEM185A, C7, GATAD1, ANKRD33B, KLHL25, NOTCH2NLA, ALG1, FAAP24, KHNYN, KCNN3, ADORA1, PIP4K2B, SCUBE1, FAM78A, HTT, SLC25A42, SEMA6B, AIPL1, TRARG1, DENND3, HCFC1, ACRBP, SLC38A10, PSMD9,
CACNG4, LRFN1, KNDC1, GNB2, AURKA, SASH3, TRIM65, KCNQ4, CFL2, RAB40C, RNF213, TMEM139, STC2, SMC1A, KCNH1, KIAA1549, SGTA, TSPEAR, GYS1, PACSIN1, TMBIM6, GPER1, FNTB, DDX51, PPARA,
ALX4, KPNA1, SLC38A3, EPHB2, PITPNM2, ASCL4, OGFOD3, TWF2, PTPN21, GATD1, DUSP1, FOXF1, LRPAP1, ONECUT2, TMC7, IQSEC3, MGAT4A, APBA2, ADGRB1, APOL2, PRR18, UBE2QL1, STX1B, CCDC33, SLC25A10,
QTMAN, TRAM2, HOOK3, ELP3, STARD8, LONRF2, ANKFY1, SEZ6L2, ZNF236, KLF12, MAEA, RGS12, ATAD3B, CAMK2N2, C1orf21, MOB3A, CALML4, NTN1, FBLN2, CD300LB, GP2, CCDC116, GATA5, CASK, ARHGEF1,
PLEKHG4B, EXOC3, P2RY8, CLEC7A, TP53I11, STX18, WDR93, SULT1A4, NFIX, SSTR1, CDHR1, HOXC5, NDRG4, CDC42BPA, CHST13, ZFTRAF1, TSPYL2, LMTK1, PDGFB, PRPH, MUC22, VGLL4, ZBTB7A, LRRN4CL, DIO3,
ZER1, TTC23, NXF2, TPCN1, ARHGEF17, DLG5, ATG16L2, UNC93B1, AP2A2, ZMIZ1, CKS1B, CENPP, EPB41L1, NEURL1B, SLC35F1, TIPE1, ZNF714, UAP1, RTL5, SRPK1, CNNM3, ALDH9A1, TUBB3, WTIP, MMP14,
KIF26A, SEPTIN1, ADCYAP1, BCKDHB, SPIRE1, EID2B, MTA2, CD93, ATP1B2, CHAF1A, HUNK, ZFAND3, GMEB2, PLEKHM2, WFS1, GFRA1, BHLHA15, KCNIP3, CCNF, MITF, SLC22A23, CHURC1-FNTB, MLN, ATP11A, RBM12,
NXPE3, AGAP1, ZNF436, BAHCC1, CSNK1G1, PAK6, RPS10-NUDT3, LGI2, LILRB1, TAFAZZIN, ARSI, TADA3, CAMK2A, DIP2A, ZNF483, SHB, CACNA1I, ASB2, ACAP3, GPAT4, ZNF618, LDLRAD4, PLXNA4, SYNDIG1, ZNF783,
C8orf82, ITK, ENTPD3, LHFPL3, DDA1, RERE, PDPK1, PTPRG, PAFAH1B2, SNX29, MSC, ISM2, AGAP3, SNED1, ZNF557, DPP6, SLC25A21, UBE2J2, CNNM4, OTUB1, CYP26B1, WSCD1, RPTOR, RASSF7, PHF21B,
MAPK13, GNAI2, NDUFAF8, MUC5B, DMTN, HSD11B1L, LRP3, AKAP17A, CERS1, LRRC32, CALN1, KCTD20, RND1, PDE3A, SURF6, UHRF1, IL17D, FTMT, KIFC2, RBFA, RER1, GRB2, CSK, TEDDM1, SEC14L4,
DPYSL3, SRC, NECAB2, SCARB1, SLC6A2, ASIC1, ZXDC, NPAS3, STXBP5, GPRIN1, IL2RB, GPR26, RAB11FIP4, ZNF578, RCBTB1, AP1S2, PRDM16, ZNF418, ABLIM2, ULK1, POLR2E, GRIN2D, CYP4F22, NIP7, SLC24A4,
STIM2, DIP2C, SHC3, PKNOX1, HSPA12A, KMT2C, TUB, DOK4, CNTNAP2, TRAF3, NAT10, SH3RF3, CACNA1B, OBSCN, NLGN2, GSDMA, GAK, KRTAP5-2, KCNMB4, MAPKBP1, PABPN1L, C11orf21, GNAQ, EIF2S2, WIPI2,
FANCI, BNIP3, PRMT2, ARIH2, EFNA1, ENTREP2, MAPT, POGK, DHCR7, SZT2, ALG12, VCPIP1, TPPP, CELF4, NKX2-4, ZNF506, ACAD10, GOLGA7B, TEKT4P2, OAS2, PHOX2B, COL1A1, XYLT1, HAS1, DNMT3B,
CHMP7, SNTN, ACTR5, GK5, BSG, GOT1, WNT2, NSD2, PTTG1IP, FLT4, SRGAP2, ARMH3, TTYH3, SGPL1, KCNJ18, DGKZ, FAAP100, DNAAF9, CYP11B1, NAPB, GNG7, ZNF169, EDN3, TFDP2, ADGRA2,
SLC12A5, ADAMTS15, SCN4A, ZNF395, ATCAY, TSPAN9, PCYT1B, PDGFRB, KIAA0513, OSM, JHY, PITX1, SEC14L2, HIBADH, C1QTNF6, CD320, TEF, CYP11B2, ELL, IGF2, NUDT3, NCS1, HIC2, ATG12, CHKA,
TSC22D3, LZTR1, SACK1H, SLC5A12, CDK19, CEP104, RTL8B, COX19, ARHGAP27, PBX2, FADS2, ERC1, AFAP1, FLYWCH1, JRK, SRSF6, KBTBD11, ZNF747, MIER2, TGFA, TMEM63C, UCK2, STX3, ANK1, MAP3K4,
CDH13, FAM53A, WDR7, FBXL18, ABCB9, MSI1, RBM19, AKAP13, SKA3, PLEKHG5, AP1M1, AHSG, BCL7A, REXO4, SGTB, RITA1, SYNE2, MPC1, ZFYVE28, CACNA1C, FCMR, CCDC92, SLC2A4RG, PBRM1, MBD1,
GABRD, STAT5B, UNC45A, IL16, LRRC56, PIN1, NDOR1, UBALD2, SPAG11B, ADAM8, MTAP, TEC, ELAVL1, FGD2, DDN, MAB21L3, RNF44, POU3F1, SYNC, CCDC8, RAP1GAP2, SEMA6C, RBM33, GRINA, SLC19A3,
HAPLN4, SCAMP4, KRABD3, MVB12B, NAT9, SDK2, CHST3, NMT2, NAIF1, TTC28, NDUFC2, PXMP4, RAB12, ARHGEF7, ACVR2B, RPL28, KLF13, BCLAF3, AMIGO1, ST14, TMEM167B, NPEPL1, CC2D1A, ZNF81, CCT6A,
RAX, SRCIN1, SIGLEC10, NRARP, TSSK1B, MAGI2, APOL3, KCNJ12, MLH3, CNR2, NUP188, TRPM7, RNF126, LINC01588, RRP36, MOV10L1, AP3D1, ICA1, PRPF4, ALS2CL, SNX9, SLC24A3, TNFRSF9, PPP6R2, TM9SF4,
PRMT2IP, SLC30A3, ASPNAT, MAP2, TP53INP2, MRAS, RPS6KA2, CAMSAP1, PPP1R3B, COX16, ITPKC, SYNPO2, ACBD4, SLC7A14, DENND2B, SNRPB, WDR33, ZBTB46, CFAP263, ACOXL, FMNL2, ARHGEF10L, GET4, KRT82, UNC13A,
ANKRD34B, DENND6B, HR, OLIG1, TNRC18, MPV17L, TMSB4Y, INF2, GPX3, PRKCA, TTLL4, SIN3A, VPS37B, NTRK2, ST6GAL1, SEC16A, TBL1XR1, COL18A1, KCNE2, IGSF3, S100A9, CRIP2, ELMO2, LINC03040, GDAP1L1,
CFD, CLYBL, PGGHG, MYLK, SCARA3, CNTN2, FMN1, IGF2BP3, TYSND1, BIRC5, GDPD4, CLDN19, CYB5R3, F8A1, C17orf107, SPATA33, ICAM1, EML6, HS6ST1, NDE1, BLOC1S5, USP46, TSC22D2, EEF1D, UNC5CL,
NR2E3, CDHR5, SLC25A29, C16orf82, RGS5, PMPCA, RSL1D1, BTBD2, SLC35E1, CBX2, SYT12, DLGAP2, SPRED2, DPF2, RASA4, DNAJC5, ONECUT1, TRA2B, KCNK15, P2RY13, PSD4, CHERP, GSS, INHA, CASKIN1,
RUSC2, USF2, FANCC, ADAMTS17, CHSY1, DCAF8L1, KIF21B, TMEM184A, LRRN3, TSPAN4, MBP, MFSD8, UBA3, RAMP2, AMOT, ARF1, PRDM12, WNT1, KCNT1, CLDN15, MUC20, PLIN1, SLC25A23, RNF40, TRIP10,
GGA3, NAT16, NKIRAS2, CD40, PANX2, AMER1, NXF2B, BCL2, CDC42BPB, CCDC137, SIRT5, RHOJ, SLC4A9, GAN, PRKAR1B, ZNF503, JADE2, SMPD3, PYCR3, ZBTB40, SLC12A3, NR3C2, WNT5A, CPSF4, ENTPD5,
MMP11, NXF1, FAIM2, ADCY1, SVOP, TSPAN17, MAMSTR, WWC1, TBC1D24, LRTM2, HOXB4, VDR, TMEM218, SYNJ2BP-COX16, ADGRA1, CERK, SLC25A25, TNFRSF11A, ANKS6, UBP1, CRISPLD2, GATA2, VWA1, ITGB3, CCNE1,
CEP85, CDC42EP4, RAB35, CYTH2, GATA3, GMNC, GPR85, ZC3H7A, NFATC2IP, SMIM3, CORO2A, ZNF737, ATOH8, CDK18, INSR, CCN1, JAM3, KLHL3, PACSIN2, MOB3B, AHRR, PAX5, LAPTM5, OPRK1, POTEM,
TOR2A, C10orf105, PAX6, ZMYND19, RAB5C, SLC16A3, FOXK1, CPTP, NLE1, RDH13, RRP7A, CACNB3, GNAO1, EYA3, F2RL3, PGAM4, MATN4, CBFA2T3, KCNB1, TENM1, RNF26, ATP6V0A2, MID1IP1, UNKL, CYB561,
CCDC120

Set: hsa-miR-1204
